Organism: Homo sapiens
Source: Harmonizome dataset DisGeNET Gene-Disease Associations
Set type: disease
Association: gene-disease associations curated from genetic association studies
Measurement: genetic association by data aggregation from genome-wide association and other genetic association studies

Genes (13):
BRAF C5AR1 EPHB2 FLT4 GNA14 GNAQ IGF2 IL6 KDR MAPK1 NOS2 SHISA8 WDR19

Gene set: Pyogenic Granuloma
Link: https://www.disgenet.org/browser/0/1/0/C0085653
